PWT33597
Homo sapiens, DGIdb

Targets (15):
- PIK3C2A (phosphatidylinositol-4-phosphate 3-kinase catalytic subunit type 2 alpha): inhibitor; MyCancerGenome
- PIK3C3 (phosphatidylinositol 3-kinase catalytic subunit type 3): inhibitor; MyCancerGenome
- PIK3C2G (phosphatidylinositol-4-phosphate 3-kinase catalytic subunit type 2 gamma): inhibitor; MyCancerGenome
- PIK3R6 (phosphoinositide-3-kinase regulatory subunit 6): inhibitor; MyCancerGenome
- PIK3CB (phosphatidylinositol-4,5-bisphosphate 3-kinase catalytic subunit beta): inhibitor; MyCancerGenome
- PIK3R5 (phosphoinositide-3-kinase regulatory subunit 5): inhibitor; MyCancerGenome
- PIK3R1 (phosphoinositide-3-kinase regulatory subunit 1): inhibitor; MyCancerGenome
- MTOR (mechanistic target of rapamycin kinase): inhibitor; MyCancerGenome, TdgClinicalTrial
- PIK3R3 (phosphoinositide-3-kinase regulatory subunit 3): inhibitor; MyCancerGenome
- PIK3C2B (phosphatidylinositol-4-phosphate 3-kinase catalytic subunit type 2 beta): inhibitor; MyCancerGenome
- PIK3R2 (phosphoinositide-3-kinase regulatory subunit 2): inhibitor; MyCancerGenome
- PIK3CD (phosphatidylinositol-4,5-bisphosphate 3-kinase catalytic subunit delta): inhibitor; MyCancerGenome
- PIK3R4 (phosphoinositide-3-kinase regulatory subunit 4): inhibitor; MyCancerGenome
- PIK3CA (phosphatidylinositol-4,5-bisphosphate 3-kinase catalytic subunit alpha): inhibitor; JAX-CKB, MyCancerGenome, TdgClinicalTrial
- PIK3CG (phosphatidylinositol-4,5-bisphosphate 3-kinase catalytic subunit gamma): inhibitor; MyCancerGenome
